Organism: Danio rerio
Source: Alliance of Genome Resources curated wild-type expression
Aspect: zebrafish anatomy

Genes expressed here (13):
- hoxa4a (homeobox A4a): (Segmentation:1-4 somites, RNA in situ) PMID:9425135; (Segmentation:5-9 somites, RNA in situ) PMID:9425135
- nr2f5 (nuclear receptor subfamily 2, group F, member 5): (Segmentation:5-9 somites, RNA in situ) PMID:22836912
- hoxb1a (homeobox B1a): (Segmentation:1-4 somites, RNA in situ) PMID:9425135; (Gastrula:Bud, RNA in situ) PMID:9425135
- efnb2a (ephrin B2a): (Segmentation:5-9 somites, RNA in situ) PMID:16611693; (Segmentation:5-9 somites, RNA in situ) PMID:16102743
- meis3 (myeloid ecotropic viral integration site 3): (Segmentation:1-4 somites, RNA in situ) PMID:11684652; (Segmentation:5-9 somites, RNA in situ) PMID:11684652
- raraa (retinoic acid receptor, alpha a): (Segmentation:5-9 somites, RNA in situ) PMID:11688558
- hnf1ba (HNF1 homeobox Ba): (Segmentation:5-9 somites, RNA in situ) PMID:15175248; (Segmentation:1-4 somites, RNA in situ) PMID:15175248; 1 more
- meis2a (Meis homeobox 2a): (Segmentation:5-9 somites, RNA in situ) PMID:11684652; (Segmentation:1-4 somites, RNA in situ) PMID:11684652
- hoxd4a (homeobox D4a): (Segmentation:1-4 somites, RNA in situ) PMID:19874812; (Gastrula:Bud, RNA in situ) PMID:28623229; 1 more
- meis1b (Meis homeobox 1 b): (Segmentation:5-9 somites, RNA in situ) PMID:11684652; (Segmentation:1-4 somites, RNA in situ) PMID:11684652
- hoxb3a (homeobox B3a): (Segmentation:1-4 somites, RNA in situ) PMID:9425135; (Segmentation:5-9 somites, RNA in situ) PMID:9425135
- cyp26b1 (cytochrome P450 family 26 subfamily B member 1): (Segmentation:1-4 somites, RNA in situ) PMID:21539831
- hoxb4a (homeobox B4a): (Segmentation:1-4 somites, RNA in situ) PMID:9425135; (Segmentation:5-9 somites, RNA in situ) PMID:9425135; 2 more

Structure: presumptive rhombomere 7
Embryonic structure, part of the neural keel, that gives rise to rhombomere 7.
Identifier: ZFA:0001209
Parent terms: is a anatomical entity; is a embryonic structure; part of hindbrain neural keel
